Disease: advanced sleep phase syndrome 2
Species: Rattus norvegicus
Database: Alliance of Genome Resources disease annotations
Description: An advanced sleep phase syndrome that has material basis in heterozygous mutation in the CSNK1D gene on chromosome 17q25.
Identifier: DOID:0110012
Synonyms: familial advanced sleep phase syndrome 2; FASPS2
Parent terms: is a advanced sleep phase syndrome
Evidence codes: IEA electronic annotation

Associated genes (1):
- Csnk1d (casein kinase 1, delta): implicated via orthology, IEA based on CSNK1D (Hsa)
